ventral row
Drosophila melanogaster, FlyBase phenotype annotations (phenotypic class, or the anatomical structure affected)

Genes whose perturbation gives this phenotype (1):
- sc (scute): sc<10-1> PMID:7768184
